# Hypoalbuminemia

Organism: Homo sapiens
Source: Harmonizome dataset DisGeNET Gene-Disease Associations
Set type: disease
Association: gene-disease associations curated from genetic association studies
Measurement: genetic association by data aggregation from genome-wide association and other genetic association studies

Reduction in the concentration of albumin in the blood. (Human Phenotype Ontology, HP_0003073)

Genes (105):
A2M, ACCS, ACSS2, ACTN4, ADIPOQ, AFP, AHCY, ALB, ALG8, APTX, ARHGDIA, ARSA, B2M, BMPR1A, BTBD8, CALCA, CCBE1, CCHCR1, CD55, CEACAM5, COL7A1, COMT, COQ2, COQ8B, CRP,
CSF2, DGAT1, DGUOK, ENPP2, FAM168B, FARSB, FBL, FGF23, FHIT, FN1, FOXP3, FXN, GABRA1, GABRG2, GPR35, GPS2, GPT, IFNGR1, IL10, IL12A, IL12RB1, IL2, IL6, INSRR, IRF5,
ITGA3, LPL, MAGI2, MB, MMEL1, MMP1, MPI, MST1, MUC1, MYO1E, NBEAL2, NPHS1, NPHS2, NUP107, NUP133, OSGEP, PDSS2, PIK3R5, PLA2G15, PLA2G1B, PLB1, PLCE1, PLVAP, PMM2, POU2AF1,
PPP1R11, PRF1, PTEN, PTH, PTPRO, SAR1B, SELENBP1, SERPINA1, SETX, SGPL1, SHBG, SKIC3, SLC17A5, SLC25A13, SLC35A2, SMAD4, SMUG1, SPIB, TCF4, TDP1, TFAM, TNF, TNFRSF1B, TNFSF15, TNPO3,
TPO, TPPP3, TTR, WDR73, YWHAZ

Link: https://www.disgenet.org/browser/0/1/0/C0239981
